microRNA set: ciliary neurotrophic factor receptor binding (GO:0005127)
Species: Rattus norvegicus
Database: miEAA, GO Annotations indirect mature

microRNAs (1):
rno-miR-17-5p
